microRNA set: Atp5b
Species: Mus musculus
Database: miEAA, NPInter precursor

microRNAs (4):
mmu-mir-152, mmu-mir-148a, mmu-mir-148b, mmu-mir-34a
